GO term: chemokine receptor activity
Species: Xenopus laevis
Database: Gene Ontology annotations
Description: Combining with a chemokine, and transmitting the signal from one side of the membrane to the other to initiate a change in cell activity. Chemokines are a family of small chemotactic cytokines; their name is derived from their ability to induce directed chemotaxis in nearby responsive cells. All chemokines possess a number of conserved cysteine residues involved in intramolecular disulfide bond formation. Some chemokines are considered pro-inflammatory and can be induced during an immune response to recruit cells of the immune system to a site of infection, while others are considered homeostatic and are involved in controlling the migration of cells during normal processes of tissue maintenance or development. Chemokines are found in all vertebrates, some viruses and some bacteria.
Identifier: GO:0004950
Parent terms: is a G protein-coupled chemoattractant receptor activity; is a cytokine receptor activity
Child terms with annotated genes: C-C chemokine receptor activity (3); C-X-C chemokine receptor activity (4)
Aspect: molecular function
Evidence codes: IEA electronic annotation

Genes annotated directly: enables, IEA (11):
ackr4.L, ccr2.L, ccr3.L, ccr7.L, ccr7.S, cxcr4.L, cxcr4.S, gpr35.L, gpr35.S, immp2l.L, xcr1.L

Further genes annotated to more specific terms (2):
- cxcr1.L (C-X-C motif chemokine receptor 1 L homeolog)
- cxcr1.S (C-X-C motif chemokine receptor 1 S homeolog)
